# DLX1 (distal-less homeobox 1)

Organism: Homo sapiens
Source: ChEA3 tissue library, osteoblast
Content: genes co-expressed with the factor in samples of this tissue

Co-expressed genes (300):
F2RL2 ALOX5AP CTD-2544L4.1 CACNA1H GP1BB STK10 SPINK5 MMRN1 SFRP2 TLL1 F2R CHAT LAMP3 ST6GAL2 TM6SF1 PCDHA14 RP11-288C17.1 TFAP2B CDX1 CLSTN2 COL4A6 TACSTD2 ZFP42 PGBD4P8 SLC18A3
INPP5F RP3-497J21.1 EXOC3L2 NPY1R HACD2 TMEM63C GLRA4 SFT2D3 ATP2B3 CLUHP4 SH2D3C PKIB RP11-578F21.10 CALY RP11-190G13.4 CALCR PCDHA7 PCDHB2 CTD-3051L14.13 B4GALNT4 RASA4CP IFITM5 TBX1 PCDHAC1 BMS1P9
MMP23B OR51E1 C1orf87 FBLL1 LHX8 RP11-366M4.17 SAP18P2 PCDHA12 YBX3P1 NF1P8 ACHE PCDHA5 MDFI AC010091.1 PCDHA8 DDX11L16 COL4A5 MED15P8 AC104131.1 UGT2A1 AFAP1L2 SINHCAFP1 DYSF RPS2P7 RP11-347C12.8
BRSK2 RP11-419C19.1 NOL4L PCDHA6 FAR2P4 DCHS2 KRT18P3 RNASEH1P2 GPR63 E2F6P4 RP11-326C3.4 RP11-550F7.1 KRT8 DCAF8L2 SYT16 RGPD1 PPIAP13 TFEB PCDHA3 BNIP3P9 OR5B12 RP11-710M11.1 RNASEH1P1 SNX18P4 HERC2P11
NKX6-2 DNM3 CDC27P2 NDST3 FBP2 PKP2 RGPD2 NLRP2 SERPINA3 EPHX3 RP11-402J6.3 C2CD4C CRIPTOP2 AC073310.4 COL9A2 RPL29P33 PCDHA2 MMP23A FOXB2 FIBIN SOX18 POTEF RP11-460N11.2 FBN2 DMD
GPR25 EPHA2 CICP3 IGF2BP3 CABLES1 BFSP1 GLIS1 BBOX1 DLX2 MIOX NT5DC2 RP11-359E7.3 CCR9 RP11-250H24.6 YRDCP1 BMS1P13 DCLRE1CP1 PAPPA EGLN1P1 TPSG1 CES1 H3C9P RP11-462H3.2 BMS1P10 TLR9
FP325317.1 OR2A14 AP000619.5 RP3-477O4.5 SOWAHB SLC7A4 FILIP1L LCN12 RP11-257K9.8 POU3F1 TRIM71 BNIP3P4 FBLIM1 DND1 MIA GPAA1P2 CYTL1 KCTD9P2 RP11-460E7.8 AC087650.1 KCNK3 PCDH7 GATA3 ZSCAN1 NPIPA3
AL034550.1 MTATP6P19 RP11-17M15.2 SH2D1A COL18A1 SETP3 TSPAN5 RP11-290H9.2 AP000304.12 MESTP4 PCDHAC2 FCGBP AC007312.3 SERPINF2 ITGB4 ITM2C RP11-220D10.1 RP11-9D8.1 AL031664.1 MTCO1P55 RASSF4 SYTL5 ST7 HRH2 SHC2
RASL10A IL25 PVALEF MC4R RPS26P13 CSPG4P13 SEPTIN7P3 GLP2R ABCC6P2 POLRMTP1 SOWAHD AC003002.4 KCNH8 TGFB2 C19orf73 SP8 FAR2P2 ACTG2 TGFBR3L RP11-728K20.1 RAB1C GOLGA8K POM121L8P FZD9 RPL9P25
SERPINA5 PRAG1 MIR1915HG ADA2 GBX2 TEAD3 SRPX2 B3GNT5 B3GALT2 HIF3A REEP6 TAS2R10 TNFRSF6B CSPG4 MCRIP2P1 RP11-1223D19.5 RAB11FIP1 CBS RP4-800M22.4 RP11-754I20.3 PLEKHG4B GIPC3 DUX4L26 GCNT2P1 TTYH3
MAGED4B RP11-203I16.7 PCDHA11 SCAND3 ZSWIM4 NPM1P12 SUMO2P6 GLT8D2 FMO6P RP11-216L13.17 IGF2BP1 AKAP5 ISYNA1 AP2A2 PNMT BCAR1 CEACAMP1 GOLGA8S RP11-89B16.2 RPS3AP25 PCSK1N RPL26P19 NECTIN2 LRRC47 KLF2P1
IL31RA DDX11L9 RP11-329A14.1 P3H4 STK40 ESX1 H3P16 RP11-1167A19.6 RASGRP2 RP4-669L17.8 ATP1B1 SPARCL1 MATN3 FNBP1L ATE1OSP MAGED4 RPL4P4 SERTAD4 IGFBP7 CTB-50E14.5 H2BC20P ZNF467 THA1P STK25P1 PRB4
